Actineria villosa: curated Gene Ontology annotations
Source: UniProt-GOA
Evidence codes: ISS sequence or structural similarity

extracellular region (cellular component, GO:0005576)
- D2YZQ3 (DELTA-thalatoxin-Avl1b): located in, ISS
- Q5R231 (DELTA-thalatoxin-Avl1a): located in, ISS

nematocyst (cellular component, GO:0042151)
- D2YZQ3: located in, ISS
- Q5R231: located in, ISS
